Organism: Canis lupus familiaris
Source: Gene Ontology annotations
Aspect: biological process
Evidence codes: IEA electronic annotation

Genes annotated directly (1):
- OMA1 (OMA1 zinc metallopeptidase): involved in, IEA

Further genes annotated to more specific terms (2):
- PINK1 (PTEN induced kinase 1)
- MICU1 (mitochondrial calcium uptake 1)

GO term: regulation of cristae formation
Any process that modulates the frequency, rate or extent of cristae formation.
Identifier: GO:1903850
Parent terms: is a regulation of mitochondrion organization
Regulates: regulates cristae formation
Child terms with annotated genes: positive regulation of cristae formation (2)
